Phenotype: decreased cell population growth on glycerol and galactose carbon source
Species: Schizosaccharomyces pombe
Database: PomBase single-locus phenotype annotations
Description: A vegetative cell population growth phenotype in which cell growth is decreased relative to normal in a medium containing glycerol and galactose carbon sources.
Identifier: FYPO:0009100
Synonyms: decreased vegetative cell growth on glycerol and galactose carbon source
Parent terms: is a decreased vegetative cell population growth

Genes whose perturbation gives this phenotype (273):
- pex13: pex13delta (deletion, cell growth assay) PMID:37787768
- rex3: rex3delta (deletion, cell growth assay) PMID:37787768
- gsf1: gsf1delta (deletion, cell growth assay) PMID:37787768
- mss116: mss116delta (deletion, cell growth assay) PMID:37787768
- bcs1: bcs1delta (deletion, cell growth assay) PMID:37787768
- SPOM_SPBC1A4.04: SPBC1A4.04delta (deletion, cell growth assay) PMID:37787768
- uri1 (prefoldin-like protein): uri1delta (deletion, cell growth assay) PMID:37787768
- SPOM_SPBC365.16: SPBC365.16delta (deletion, cell growth assay) PMID:37787768
- ssb3: ssb3delta (deletion, cell growth assay) PMID:37787768
- ppk32 (serine/threonine protein kinase Ppk32): ppk32delta (deletion, cell growth assay) PMID:37787768
- fmt1: fmt1delta (deletion, cell growth assay) PMID:37787768
- ell1: ell1delta (deletion, cell growth assay) PMID:37787768
- iec3: iec3delta (deletion, cell growth assay) PMID:37787768
- dss1: dss1delta (deletion, cell growth assay) PMID:37787768
- rps1502: rps1502delta (deletion, cell growth assay) PMID:37787768
- atp2: atp2delta (deletion, cell growth assay) PMID:37787768
- rpl2301: rpl2301delta (deletion, cell growth assay) PMID:37787768
- gep3: gep3delta (deletion, cell growth assay) PMID:37787768
- cwf14: cwf14delta (deletion, cell growth assay) PMID:37787768
- coa4: coa4delta (deletion, cell growth assay) PMID:37787768
- zip2: zip2delta (deletion, cell growth assay) PMID:37787768
- gsa1: gsa1delta (deletion, cell growth assay) PMID:37787768
- dsc2 (Dsc E3 ligase complex subunit Dsc2): dsc2delta (deletion, cell growth assay) PMID:37787768
- rsc1: rsc1delta (deletion, cell growth assay) PMID:37787768
- coa5: coa5delta (deletion, cell growth assay) PMID:37787768
- tim11 (F0-ATPase subunit E): tim11delta (deletion, cell growth assay) PMID:37787768
- SPOM_SPBC1778.09: SPBC1778.09delta (deletion, cell growth assay) PMID:37787768
- elp2: elp2delta (deletion, cell growth assay) PMID:37787768
- ksp1: ksp1delta (deletion, cell growth assay) PMID:37787768
- emc7: emc7delta (deletion, cell growth assay) PMID:37787768
- lat1: lat1delta (deletion, cell growth assay) PMID:37787768
- wbp4 (WW domain-binding protein 4): wbp4delta (deletion, cell growth assay) PMID:37787768
- liz1: liz1delta (deletion, cell growth assay) PMID:37787768
- SPOM_SPAP27G11.14C: SPAP27G11.14cdelta (deletion, cell growth assay) PMID:37787768
- ppr2: ppr2delta (deletion, cell growth assay) PMID:37787768
- elf1 (AAA family ATPase Elf1): elf1delta (deletion, cell growth assay) PMID:37787768
- mic60: mic60delta (deletion, cell growth assay) PMID:37787768
- loz1: loz1delta (deletion, cell growth assay) PMID:37787768
- otu2: otu2delta (deletion, cell growth assay) PMID:37787768
- srm1: srm1delta (deletion, cell growth assay) PMID:37787768
- SPOM_SPCC1259.16: SPCC1259.16delta (deletion, cell growth assay) PMID:37787768
- vas2: vas2delta (deletion, cell growth assay) PMID:37787768
- ptc4: ptc4delta (deletion, cell growth assay) PMID:37787768
- SPOM_SPBC21B10.15: SPBC21B10.15delta (deletion, cell growth assay) PMID:37787768
- qcr9: qcr9delta (deletion, cell growth assay) PMID:37787768
- grn1: grn1delta (deletion, cell growth assay) PMID:37787768
- reb1: reb1delta (deletion, cell growth assay) PMID:37787768
- nht1: nht1delta (deletion, cell growth assay) PMID:37787768
- rbd1: rbd1delta (deletion, cell growth assay) PMID:37787768
- cbh1: cbh1delta (deletion, cell growth assay) PMID:37787768
- tom6: tom6delta (deletion, cell growth assay) PMID:37787768
- meu22 (amino-acid permease): meu22delta (deletion, cell growth assay) PMID:37787768
- rrf1 (translation termination factor Rrf1): rrf1delta (deletion, cell growth assay) PMID:37787768
- gga22: gga22delta (deletion, cell growth assay) PMID:37787768
- sti1: sti1delta (deletion, cell growth assay) PMID:37787768
- ips1 (GIDA family tRNA uridine 5-carboxymethylaminomethyl modification enzyme): ips1delta (deletion, cell growth assay) PMID:37787768
- mrs2 (magnesium ion transporter Mrs2): mrs2delta (deletion, cell growth assay) PMID:37787768
- nrm1: nrm1delta (deletion, cell growth assay) PMID:37787768
- ilv3: ilv3delta (deletion, cell growth assay) PMID:37787768
- cbp3: cbp3delta (deletion, cell growth assay) PMID:37787768
- pmc3: pmc3delta (deletion, cell growth assay) PMID:37787768
- ker1: ker1delta (deletion, cell growth assay) PMID:37787768
- atg43: atg43delta (deletion, cell growth assay) PMID:37787768
- ght5: ght5delta (deletion, cell growth assay) PMID:37787768
- SPOM_SPBC18E5.08: SPBC18E5.08delta (deletion, cell growth assay) PMID:37787768
- ppm1: ppm1delta (deletion, cell growth assay) PMID:37787768
- qcr8: qcr8delta (deletion, cell growth assay) PMID:37787768
- ath1: ath1delta (deletion, cell growth assay) PMID:37787768
- rok1: rok1delta (deletion, cell growth assay) PMID:37787768
- alm1: alm1delta (deletion, cell growth assay) PMID:37787768
- tah18: tah18delta (deletion, cell growth assay) PMID:37787768
- ent3: ent3delta (deletion, cell growth assay) PMID:37787768
- cyc1: cyc1delta (deletion, cell growth assay) PMID:37787768
- ymc1: ymc1delta (deletion, cell growth assay) PMID:37787768
- paf1: paf1delta (deletion, cell growth assay) PMID:37787768
- SPOM_SPBC1861.05: SPBC1861.05delta (deletion, cell growth assay) PMID:37787768
- coq10: coq10delta (deletion, cell growth assay) PMID:37787768
- ppr10: ppr10delta (deletion, cell growth assay) PMID:37787768
- ssr4: ssr4delta (deletion, cell growth assay) PMID:37787768
- ade2: ade2delta (deletion, cell growth assay) PMID:37787768
- gal1: gal1delta (deletion, cell growth assay) PMID:37787768
- rps002: rps002delta (deletion, cell growth assay) PMID:37787768
- fmc1: fmc1delta (deletion, cell growth assay) PMID:37787768
- erg5: erg5delta (deletion, cell growth assay) PMID:37787768
- SPOM_SPBC23G7.14: SPBC23G7.14delta (deletion, cell growth assay) PMID:37787768
- isp6: isp6delta (deletion, cell growth assay) PMID:37787768
- new20: new20delta (deletion, cell growth assay) PMID:37787768
- atg24: atg24delta (deletion, cell growth assay) PMID:37787768
- gld1: gld1delta (deletion, cell growth assay) PMID:37787768
- coa1: coa1delta (deletion, cell growth assay) PMID:37787768
- arp5: arp5delta (deletion, cell growth assay) PMID:37787768
- pmt3: pmt3delta (deletion, cell growth assay) PMID:37787768
- mmp1: mmp1delta (deletion, cell growth assay) PMID:37787768
- mpr1: mpr1delta (deletion, cell growth assay) PMID:37787768
- sds23: sds23delta (deletion, cell growth assay) PMID:37787768
- mtf2 (translation protein): mtf2delta (deletion, cell growth assay) PMID:37787768
- mug37: mug37delta (deletion, cell growth assay) PMID:37787768
- sno1: sno1delta (deletion, cell growth assay) PMID:37787768
- cap1: cap1delta (deletion, cell growth assay) PMID:37787768
- prz1: prz1delta (deletion, cell growth assay) PMID:37787768
- ppr7: ppr7delta (deletion, cell growth assay) PMID:37787768
- frp1: frp1delta (deletion, cell growth assay) PMID:37787768
- mhf1: mhf1delta (deletion, cell growth assay) PMID:37787768
- arp8: arp8delta (deletion, cell growth assay) PMID:37787768
- sdh8: sdh8delta (deletion, cell growth assay) PMID:37787768
- atg44: atg44delta (deletion, cell growth assay) PMID:37787768
- fio1: fio1delta (deletion, cell growth assay) PMID:37787768
- sdh1: sdh1delta (deletion, cell growth assay) PMID:37787768
- coq6: coq6delta (deletion, cell growth assay) PMID:37787768
- ptr2: ptr2delta (deletion, cell growth assay) PMID:37787768
- plc1: plc1delta (deletion, cell growth assay) PMID:37787768
- coa6 (cytochrome c oxidase subunit VIb related protein): coa6delta (deletion, cell growth assay) PMID:37787768
- mid1: mid1delta (deletion, cell growth assay) PMID:37787768
- ppk6: ppk6delta (deletion, cell growth assay) PMID:37787768
- lip2: lip2delta (deletion, cell growth assay) PMID:37787768
- ssn6: ssn6delta (deletion, cell growth assay) PMID:37787768
- rxt2: rxt2delta (deletion, cell growth assay) PMID:37787768
- mtq2: mtq2delta (deletion, cell growth assay) PMID:37787768
- mug178: mug178delta (deletion, cell growth assay) PMID:37787768
- lcf2: lcf2delta (deletion, cell growth assay) PMID:37787768
- crp79: crp79delta (deletion, cell growth assay) PMID:37787768
- aim21: aim21delta (deletion, cell growth assay) PMID:37787768
- kin1: kin1delta (deletion, cell growth assay) PMID:37787768
- pabp: pabpdelta (deletion, cell growth assay) PMID:37787768
- gef3: gef3delta (deletion, cell growth assay) PMID:37787768
- yox1: yox1delta (deletion, cell growth assay) PMID:37787768
- dnt1: dnt1delta (deletion, cell growth assay) PMID:37787768
- glo2: glo2delta (deletion, cell growth assay) PMID:37787768
- air1: air1delta (deletion, cell growth assay) PMID:37787768
- rps1202: rps1202delta (deletion, cell growth assay) PMID:37787768
- git1: git1delta (deletion, cell growth assay) PMID:37787768
- ngg1: ngg1delta (deletion, cell growth assay) PMID:37787768
- ubi4: ubi4delta (deletion, cell growth assay) PMID:37787768
- dsc3: dsc3delta (deletion, cell growth assay) PMID:37787768
- cmc2: cmc1delta (deletion, cell growth assay) PMID:37787768
- cox5: cox5delta (deletion, cell growth assay) PMID:37787768
- amk2 (serine/threonine protein kinase AMPK (beta) regulatory subunit Amk2): amk2delta (deletion, cell growth assay) PMID:37787768
- hmt2 (sulfide-quinone oxidoreductase): hmt2delta (deletion, cell growth assay) PMID:37787768
- nvj2: nvj2delta (deletion, cell growth assay) PMID:37787768
- cay1: cay1delta (deletion, cell growth assay) PMID:37787768
- pso2: pso2delta (deletion, cell growth assay) PMID:37787768
- img2: img2delta (deletion, cell growth assay) PMID:37787768
- med18: med18delta (deletion, cell growth assay) PMID:37787768
- rpp202: rpp202delta (deletion, cell growth assay) PMID:37787768
- atp7: atp7delta (deletion, cell growth assay) PMID:37787768
- SPOM_SPCC18.10: SPCC18.10delta (deletion, cell growth assay) PMID:37787768
- uge1: uge1delta (deletion, cell growth assay) PMID:37787768
- mrpl39: mrpl39delta (deletion, cell growth assay) PMID:37787768
- cyc2: cyc2delta (deletion, cell growth assay) PMID:37787768
- cbs2: cbs2delta (deletion, cell growth assay) PMID:37787768
- alg6 (glucosyltransferase Alg6): alg6delta (deletion, cell growth assay) PMID:37787768
- fyv4: fyv4delta (deletion, cell growth assay) PMID:37787768
- cms1: cms1delta (deletion, cell growth assay) PMID:37787768
- mic26: mic26delta (deletion, cell growth assay) PMID:37787768
- ubp11: ubp11delta (deletion, cell growth assay) PMID:37787768
- plb1: plb1delta (deletion, cell growth assay) PMID:37787768
- pof3: pof3delta (deletion, cell growth assay) PMID:37787768
- pex6: pex6delta (deletion, cell growth assay) PMID:37787768
- ubr11: ubr11delta (deletion, cell growth assay) PMID:37787768
- SPOM_SPBC12C2.01C: SPBC12C2.01cdelta (deletion, cell growth assay) PMID:37787768
- clg1: clg1delta (deletion, cell growth assay) PMID:37787768
- mub1: mub1delta (deletion, cell growth assay) PMID:37787768
- mdh1: mdh1delta (deletion, cell growth assay) PMID:37787768
- SPOM_SPAC186.07C: SPAC186.07cdelta (deletion, cell growth assay) PMID:37787768
- bot1: bot1delta (deletion, cell growth assay) PMID:37787768
- SPOM_SPBC23G7.13C: SPBC23G7.13cdelta (deletion, cell growth assay) PMID:37787768
- nif1: nif1delta (deletion, cell growth assay) PMID:37787768
- shy1: shy1delta (deletion, cell growth assay) PMID:37787768
- mic10: mic10delta (deletion, cell growth assay) PMID:37787768
- rpl15: rpl15delta (deletion, cell growth assay) PMID:37787768
- spo5: spo5delta (deletion, cell growth assay) PMID:37787768
- pth3: pth3delta (deletion, cell growth assay) PMID:37787768
- pet801: pet801delta (deletion, cell growth assay) PMID:37787768
- pgp1: pgp1delta (deletion, cell growth assay) PMID:37787768
- cuf1: cuf1delta (deletion, cell growth assay) PMID:37787768
- ubp14: ubp14delta (deletion, cell growth assay) PMID:37787768
- pof12: pof12delta (deletion, cell growth assay) PMID:37787768
- toe1: toe1delta (deletion, cell growth assay) PMID:37787768
- rpl2702: rpl2702delta (deletion, cell growth assay) PMID:37787768
- nde1: nde1delta (deletion, cell growth assay) PMID:37787768
- ctr6 (Cu transporter Ctr6): ctr6delta (deletion, cell growth assay) PMID:37787768
- pld1: pld1delta (deletion, cell growth assay) PMID:37787768
- puf1: puf1delta (deletion, cell growth assay) PMID:37787768
- cox17: cox17delta (deletion, cell growth assay) PMID:37787768
- ssu72 (RNA polymerase II CTD phosphatase Ssu72): ssu72delta (deletion, cell growth assay) PMID:37787768
- hsr1: hsr1delta (deletion, cell growth assay) PMID:37787768
- ssp2: ssp2delta (deletion, cell growth assay) PMID:37787768
- mlo1: mlo1delta (deletion, cell growth assay) PMID:37787768
- spe1: spe1delta (deletion, cell growth assay) PMID:37787768
- SPOM_SPBC1703.13C: mir1delta (deletion, cell growth assay) PMID:37787768
- qcr6: qcr6delta (deletion, cell growth assay) PMID:37787768
- ltv1: ltv1delta (deletion, cell growth assay) PMID:37787768
- rsc4: rsc4delta (deletion, cell growth assay) PMID:37787768
- cul4: cul4delta (deletion, cell growth assay) PMID:37787768
- atp20: atp20delta (deletion, cell growth assay) PMID:37787768
- ade9: ade9delta (deletion, cell growth assay) PMID:37787768
- sim3: sim3delta (deletion, cell growth assay) PMID:37787768
- pnk1 (DNA kinase/phosphatase Pnk1): pnk1delta (deletion, cell growth assay) PMID:37787768
- gem1: gem1delta (deletion, cell growth assay) PMID:37787768
- arg5: arg5delta (deletion, cell growth assay) PMID:37787768
- tdh1: tdh1delta (deletion, cell growth assay) PMID:37787768
- ndi1: ndi1delta (deletion, cell growth assay) PMID:37787768
- agn1 (cell wall glucan endo-1,3-alpha-glucosidase Agn1): agn1delta (deletion, cell growth assay) PMID:37787768
- sre2: sre2delta (deletion, cell growth assay) PMID:37787768
- coq4: coq4delta (deletion, cell growth assay) PMID:37787768
- SPOM_SPBC16G5.07C: sto1delta (deletion, cell growth assay) PMID:37787768
- uap1: uap1delta (deletion, cell growth assay) PMID:37787768
- bst1: bst1delta (deletion, cell growth assay) PMID:37787768
- nop16: nop16delta (deletion, cell growth assay) PMID:37787768
- rqt2: rqt2delta (deletion, cell growth assay) PMID:37787768
- dak1: dak1delta (deletion, cell growth assay) PMID:37787768
- guf1: guf1delta (deletion, cell growth assay) PMID:37787768
- cox18: cox18delta (deletion, cell growth assay) PMID:37787768
- cti6: cti6delta (deletion, cell growth assay) PMID:37787768
- amo1: amo1delta (deletion, cell growth assay) PMID:37787768
- mef2: gfm2delta (deletion, cell growth assay) PMID:37787768
- SPOM_SPBPB7E8.01: SPBPB7E8.01delta (deletion, cell growth assay) PMID:37787768
- spe2: spe2delta (deletion, cell growth assay) PMID:37787768
- myo1: myo1delta (deletion, cell growth assay) PMID:37787768
- ade7: ade7delta (deletion, cell growth assay) PMID:37787768
- SPOM_SPBC887.08: SPBC887.08delta (deletion, cell growth assay) PMID:37787768
- jnm1: jnm1delta (deletion, cell growth assay) PMID:37787768
- sdh2: sdh2delta (deletion, cell growth assay) PMID:37787768
- gcs2: gcs2delta (deletion, cell growth assay) PMID:37787768
- sdc1 (Set1C complex and Lid2 complex subunit, Dpy-30 domain Sdc1): sdc1delta (deletion, cell growth assay) PMID:37787768
- rdl2: rdl2delta (deletion, cell growth assay) PMID:37787768
- ckk2: ckk2delta (deletion, cell growth assay) PMID:37787768
- yar1: yar1delta (deletion, cell growth assay) PMID:37787768
- mrpl50: mrpl50delta (deletion, cell growth assay) PMID:37787768
- qcr10: qcr10delta (deletion, cell growth assay) PMID:37787768
- SPOM_SPBPB7E8.02 (PSP1 family protein): SPBPB7E8.02delta (deletion, cell growth assay) PMID:37787768
- pdc2: pdc2delta (deletion, cell growth assay) PMID:37787768
- sdh3: sdh3delta (deletion, cell growth assay) PMID:37787768
- leu5: leu5delta (deletion, cell growth assay) PMID:37787768
- mgr2: mgr2delta (deletion, cell growth assay) PMID:37787768
- emi5: sdh5delta (deletion, cell growth assay) PMID:37787768
- SPOM_SPBC18E5.14C: SPBC18E5.14cdelta (deletion, cell growth assay) PMID:37787768
- pin1: pin1delta (deletion, cell growth assay) PMID:37787768
- cox20: cox20delta (deletion, cell growth assay) PMID:37787768
- elp5: elp5delta (deletion, cell growth assay) PMID:37787768
- coa2: coa2delta (deletion, cell growth assay) PMID:37787768
- mrpl1: mrpl1delta (deletion, cell growth assay) PMID:37787768
- cox13: cox13delta (deletion, cell growth assay) PMID:37787768
- cbp8: cbp8delta (deletion, cell growth assay) PMID:37787768
- apl4: apl4delta (deletion, cell growth assay) PMID:37787768
- hal4: hal4delta (deletion, cell growth assay) PMID:37787768
- tal1: tal1delta (deletion, cell growth assay) PMID:37787768
- rpl2802: rpl2802delta (deletion, cell growth assay) PMID:37787768
- gid2 (ubiquitin-protein ligase E3): gid2delta (deletion, cell growth assay) PMID:37787768
- srp40: srp40delta (deletion, cell growth assay) PMID:37787768
- fsf1: fsf1delta (deletion, cell growth assay) PMID:37787768
- cqd1 (ABC1 kinase family protein): cqd1delta (deletion, cell growth assay) PMID:37787768
- fpb26: fbp26delta (deletion, cell growth assay) PMID:37787768
- msn5: msn5delta (deletion, cell growth assay) PMID:37787768
- pex3: pex3delta (deletion, cell growth assay) PMID:37787768
- gal7: gal7delta (deletion, cell growth assay) PMID:37787768
- pht1: pht1delta (deletion, cell growth assay) PMID:37787768
- SPOM_SPBP4H10.18C: SPBP4H10.18cdelta (deletion, cell growth assay) PMID:37787768
- atp17: atp17delta (deletion, cell growth assay) PMID:37787768
- tor1 (TORC2 serine/threonine protein kinase Tor1): tor1delta (deletion, cell growth assay) PMID:37787768
- ppr3 (PPR repeat-containing protein Ppr3): ppr3delta (deletion, cell growth assay) PMID:37787768
- poz1: poz1delta (deletion, cell growth assay) PMID:37787768
- sod2: sod2delta (deletion, cell growth assay) PMID:37787768
- mex67: mex67delta (deletion, cell growth assay) PMID:37787768
- mmp2 (endopeptidase catalytic subunit): mmp2delta (deletion, cell growth assay) PMID:37787768
- phb1: phb1delta (deletion, cell growth assay) PMID:37787768
- lon1: lon1delta (deletion, cell growth assay) PMID:37787768
- ght8: ght8delta (deletion, cell growth assay) PMID:37787768
- ura5: ura5delta (deletion, cell growth assay) PMID:37787768
- pub1: pub1delta (deletion, cell growth assay) PMID:37787768
- nup61: nup61delta (deletion, cell growth assay) PMID:37787768
- arg4: arg4delta (deletion, cell growth assay) PMID:37787768
- cox12: cox12delta (deletion, cell growth assay) PMID:37787768
